Gene list: regulation of receptor activity
Species: Homo sapiens
Database: Harmonizome dataset GO Biological Process Annotations 2015
Description: Any process that modulates the frequency, rate or extent of receptor activity. Receptor activity is when a molecule combines with an extracellular or intracellular messenger to initiate a change in cell activity. (Gene Ontology, GO_0010469)
Link: http://amigo.geneontology.org/amigo/term/GO:0010469
Set type: biological process

Genes (86):
ACTN2, ADAM17, ADORA1, ADRA2A, ADRA2B, ADRA2C, AGRN, ANXA2, APLP2, APP, BAZ1B, BICD1, CACNG2, CACNG3, CACNG4, CACNG5, CACNG7, CACNG8, CAV3, CBLC, CDK5, CNIH2, CNIH3, CRH, CRHBP,
DAPK1, DLG4, EGF, EPGN, EREG, ERRFI1, FBXW7, FNTA, FOXH1, GREM1, GSG1L, HAP1, HDAC6, HEYL, HTT, IGF2, MAPK8IP2, MED1, MED16, MEF2C, MINK1, MYO5A, NCK2, NCOA2, NCOA3,
NETO2, NEURL1, NLGN1, NLGN2, NLGN3, OPRM1, P2RY1, PARK7, PCSK9, PDE4D, PKD2, PLAU, PPARGC1A, PPARGC1B, PPP2CA, PRKCD, PRKCE, PSEN1, PSEN2, PTK2B, PTPRJ, RASGRF1, RASGRF2, RELN, SERPINE1,
SHANK1, SHANK3, SHC1, SNX6, SOCS4, SOCS5, SRA1, TGFA, UBE2I, ZFYVE28, ZGPAT
